Transcription factor: TFEB (transcription factor EB)
Species: Homo sapiens
Database: ChEA3 tissue library, other lower GI
Content: genes co-expressed with the factor in samples of this tissue

Co-expressed genes (300):
CTSA, EVPL, HPN, NEU1, CHST13, PRSS8, IGSF9, FUT2, FOXP4, TACC2, MAMDC4, FGFR3, OSBP2, ARID3A, ERBB2, FN3K, VSTM2B, CEBPA, B3GNT3, MELTF, MYO7A, STARD10, HADH, MAPK13, AC007325.2,
NEUROD1, RAB29, ZNF395, UPK3A, CYP2W1, AGT, RENBP, CELF3, PLAGL2, ADGRG1, CD68, PKLR, PGPEP1, RNF224, MYH14, SLC7A7, GATA6, HNF1A, CERS4, CRYBA2, FGFR4, ABCC6, FBXO2, SERPINA1, ERBB3,
JUP, KRT8, MST1, AGMAT, SLC5A6, IL22RA1, PLEKHA6, HNF4A, PARP1P1, ASL, MMP15, IL40, MYBPHL, CELP, P2RX1, XPNPEP2, CAMSAP3, HIF3A, RAB11FIP3, C1orf210, ALDH1B1, PRODH, PTPRF, LAD1, HOOK2,
SLC39A5, GGT1, CIB2, CALM3, EDA, MUC17, CYSRT1, GATA5, QPRT, RFLNA, LRP5, RP11-570P14.1, SLC38A10, KRT8P11, KRT18, SCPEP1, TTYH2, PRXL2B, UNC5CL, ALDH1L1, RAB3D, CLDN2, PCSK1N, RP1-241P17.4, MARVELD3,
TMEM45B, ARHGEF10L, RXRA, RPL31P28, SPINT1, SLC12A7, SERPINA2, MRPS21P1, ST14, AP1B1, CTD-2287O16.1, GPR148, FMO1, RAP1GAP, F7, RRBP1, C2orf72, SNRPEP2, SACK1G, TMEM184A, PDGFA, RTKN, UGT3A1, APOA1, LSR,
ISX, TMT1B, FURIN, MAP3K11, C1QL2, PDZD7, SULT1C2, PNMA3, REC8, AXIN1, MYOM3, EGF, ESPN, NR2F6, ACO2, MUC13, PADI2, CDX2, PWWP2B, CLUH, TRAPPC9, ENPP7, NHERF1, AIG1, SPANXN3,
USH1C, BCAM, TMC4, ATP6V0A1, NKX1-2, SLC17A5, KRT8P21, P2RX4, KLC4, ST6GAL1, PTK2B, RAB25, GCHFR, LGMN, FTLP5, GPR35, EHD1, PAK4, CDHR5, CORO2A, CORO7, RNPEPL1, SLC9A3, LL0XNC01-16G2.1, LGMNP1,
GET4, AGXT2, AC009014.3, C19orf84, CBLC, MYO7B, LLGL2, POFUT1, RHBG, GOLT1A, LAMB3, C6orf132, TMEM52, SIPA1L3, TCEA1P1, UGT3A2, ABR, OGDH, OR2AT2P, WNK2, IGFALS, AMDHD2, NOL4L, CLDN7, SLC7A10,
HMX3, LGALS3, PKP3, ASH2LP1, PLEKHG6, CDC34, ACSS1, GCG, F11R, EPN1, INSC, MPST, INAVA, VIL1, RP11-815N9.2, CHGA, CCDC88C, ARHGAP27, PHETA1, HIC2, RPL7P1, GTPBP1, LGALS2, GPR119, CAMKV,
TJP3, NEURL1, FCSK, RP11-693J15.3, RBBP4P5, PHRF1, FEV, ZFPM1, IL38, EPPK1, ARHGEF18, UCN3, ACVR1B, FTMT, TNFRSF14, TSPAN18, RGN, AMN, GFRA3, PITX2, DOK4, RP1-161N10.1, PPIAP22, KIAA2013, STXBP2,
OR2AT4, ARSL, CDK18, SERPINA4, GRN, C3orf22, EPHA1, CNKSR1, SRC, IGF2BP2, GNA11, BTNL3, MAPKAPK3, REG4, CDKN1C, CLDN3, RAB11FIP4, PPP1R26, ARVCF, PDXK, RPS15P9, ABCC2, MSLN, LRRC3, BAHCC1,
PVR, CTB-162E12.1, TPRG1L, AC090498.1, TRIM63, NKX2-3, DDR1, THRB, HMX2, PFKL, RP11-81A1.8, RP3-407E4.3, RP11-760D2.10, SPG7, CLIC1, GPR142, BTNL8, FBXW5, HDAC5, EXOC3, NEUROG3, IGSF3, APOB, MKNK2, CUBN
